Organism: Homo sapiens
Source: Harmonizome dataset InterPro Predicted Protein Domain Annotations
Set type: protein domain
Association: protein-protein domain associations by sequence similarity to domain signatures
Measurement: association by computational motif search

Genes (29):
CLIC1, GSTA4, PTGES2, CLIC4, GSTZ1, GDAP1L1, HPGDS, GSTM4, GSTP1, GSTO1, VARS1, EEF1G, GSTA5, GSTT2B, GSTO2, GSTM5, GSTA2, CLIC6, GSTA3, GSTT1, GSTA1, GSTM3, CLIC3, GSTM2, GSTM1,
GSTT2, GDAP1, CLIC5, CLIC2

Gene set: Glutathione S-transferase, N-terminal
Link: https://www.ebi.ac.uk/interpro/entry/IPR004045
